microRNA set: HMGN3
Species: Homo sapiens
Database: miEAA, NPInter mature

microRNAs (32):
hsa-miR-103a-2-5p hsa-miR-106b-3p hsa-miR-1183 hsa-miR-1208 hsa-miR-1229-3p hsa-miR-1278 hsa-miR-138-2-3p hsa-miR-18a-3p hsa-miR-1913 hsa-miR-199a-3p hsa-miR-199b-3p hsa-miR-26a-1-3p hsa-miR-298 hsa-miR-29a-3p hsa-miR-324-3p hsa-miR-342-3p hsa-miR-4256 hsa-miR-4280 hsa-miR-4302 hsa-miR-452-3p hsa-miR-486-3p hsa-miR-508-3p hsa-miR-513c-5p hsa-miR-514b-3p hsa-miR-516b-3p
hsa-miR-518c-3p hsa-miR-618 hsa-miR-648 hsa-miR-888-3p hsa-miR-92a-2-5p hsa-miR-934 hsa-miR-938
